Organism: Homo sapiens
Source: Harmonizome dataset Guide to Pharmacology Chemical Ligands of Receptors
Set type: ligand (chemical)
Association: receptor-ligand (chemical) associations by expert curation
Measurement: association by literature curation

Genes (15):
- ADRA1A (adrenoceptor alpha 1A)
- ADRA2A (adrenoceptor alpha 2A)
- ADRA2B (adrenoceptor alpha 2B)
- ADRA2C (adrenoceptor alpha 2C)
- DRD1 (dopamine receptor D1)
- DRD2 (dopamine receptor D2)
- DRD3 (dopamine receptor D3)
- DRD4 (dopamine receptor D4)
- DRD5 (dopamine receptor D5)
- HTR1A (5-hydroxytryptamine receptor 1A)
- HTR1B (5-hydroxytryptamine receptor 1B)
- HTR1D (5-hydroxytryptamine receptor 1D)
- HTR2A (5-hydroxytryptamine receptor 2A)
- HTR2B (5-hydroxytryptamine receptor 2B)
- HTR2C (5-hydroxytryptamine receptor 2C)

Gene list: cabergoline
An N-acylurea that is (8R)-ergoline-8-carboxamide in which the hydrogen attached to the piperidine nitrogen (position 6) is substituted by an allyl group and the hydrogens attached to the carboxamide nitrogen are substituted by a 3-(dimethylamino)propyl group and an N-ethylcarbamoyl group. A dopamine D2 receptor agonist, cabergoline is used in the management of Parkinson's disease and of disorders associated with hyperprolactinaemia. (Chemical Entities of Biological Interest Ontology, CHEBI_3286)
Link: http://www.guidetopharmacology.org/GRAC/LigandDisplayForward?ligandId=37
